# NIPAL1

Organism: Homo sapiens
Source: miEAA, miRTarBase mature

microRNAs (32):
- hsa-miR-1304-3p
- hsa-miR-150-5p
- hsa-miR-186-3p
- hsa-miR-1913
- hsa-miR-192-5p
- hsa-miR-210-5p
- hsa-miR-212-5p
- hsa-miR-24-3p
- hsa-miR-3130-3p
- hsa-miR-3130-5p
- hsa-miR-324-3p
- hsa-miR-331-3p
- hsa-miR-3613-3p
- hsa-miR-3934-5p
- hsa-miR-4252
- hsa-miR-4284
- hsa-miR-4482-5p
- hsa-miR-4485-5p
- hsa-miR-4667-3p
- hsa-miR-4749-3p
- hsa-miR-4757-5p
- hsa-miR-4772-3p
- hsa-miR-500b-3p
- hsa-miR-548av-3p
- hsa-miR-552-3p
- hsa-miR-6744-3p
- hsa-miR-6778-3p
- hsa-miR-6807-5p
- hsa-miR-6878-3p
- hsa-miR-6887-3p
- hsa-miR-6890-3p
- hsa-miR-8057
